Organism: Homo sapiens
Source: miEAA, miRWalk Diseases mature

microRNAs (3):
hsa-miR-125a-5p, hsa-miR-148b-3p, hsa-miR-451a

microRNA set: Gastrointestinal Neoplasms
